Organism: Mus musculus
Source: miEAA, GO Annotations indirect mature

microRNAs (181):
mmu-let-7b-5p, mmu-let-7e-5p, mmu-miR-101a-3p, mmu-miR-105, mmu-miR-10a-5p, mmu-miR-10b-5p, mmu-miR-1192, mmu-miR-1195, mmu-miR-1199-5p, mmu-miR-122-5p, mmu-miR-124-3p, mmu-miR-125a-5p, mmu-miR-125b-5p, mmu-miR-128-3p, mmu-miR-129-1-3p, mmu-miR-129-2-3p, mmu-miR-129-5p, mmu-miR-1306-5p, mmu-miR-130a-3p, mmu-miR-130b-3p, mmu-miR-136-5p, mmu-miR-139-5p, mmu-miR-143-3p, mmu-miR-144-3p, mmu-miR-146a-3p,
mmu-miR-146a-5p, mmu-miR-146b-5p, mmu-miR-148a-3p, mmu-miR-149-5p, mmu-miR-150-5p, mmu-miR-155-5p, mmu-miR-15a-5p, mmu-miR-17-5p, mmu-miR-181a-5p, mmu-miR-182-5p, mmu-miR-1839-5p, mmu-miR-185-5p, mmu-miR-188-3p, mmu-miR-1896, mmu-miR-1927, mmu-miR-1928, mmu-miR-1929-5p, mmu-miR-1933-3p, mmu-miR-1971, mmu-miR-1981-5p, mmu-miR-199a-3p, mmu-miR-19a-3p, mmu-miR-19b-3p, mmu-miR-1b-5p, mmu-miR-200a-3p,
mmu-miR-203-3p, mmu-miR-203-5p, mmu-miR-204-5p, mmu-miR-206-3p, mmu-miR-208a-5p, mmu-miR-211-5p, mmu-miR-214-3p, mmu-miR-216a-5p, mmu-miR-216b-5p, mmu-miR-221-3p, mmu-miR-222-3p, mmu-miR-223-3p, mmu-miR-24-3p, mmu-miR-26a-5p, mmu-miR-27a-3p, mmu-miR-291a-3p, mmu-miR-291b-3p, mmu-miR-294-3p, mmu-miR-295-3p, mmu-miR-296-3p, mmu-miR-297b-3p, mmu-miR-298-5p, mmu-miR-29b-1-5p, mmu-miR-301a-3p, mmu-miR-301b-3p,
mmu-miR-302a-3p, mmu-miR-302b-3p, mmu-miR-302d-3p, mmu-miR-3057-3p, mmu-miR-3064-5p, mmu-miR-3065-5p, mmu-miR-3067-5p, mmu-miR-3074-2-3p, mmu-miR-3082-5p, mmu-miR-3085-3p, mmu-miR-3089-5p, mmu-miR-3093-5p, mmu-miR-3095-5p, mmu-miR-3097-5p, mmu-miR-30e-5p, mmu-miR-31-5p, mmu-miR-3101-5p, mmu-miR-3103-3p, mmu-miR-3105-5p, mmu-miR-3110-5p, mmu-miR-323-3p, mmu-miR-324-3p, mmu-miR-326-3p, mmu-miR-329-3p, mmu-miR-330-5p,
mmu-miR-339-5p, mmu-miR-340-5p, mmu-miR-342-3p, mmu-miR-342-5p, mmu-miR-344f-5p, mmu-miR-3473c, mmu-miR-34b-5p, mmu-miR-351-5p, mmu-miR-362-3p, mmu-miR-362-5p, mmu-miR-425-5p, mmu-miR-431-5p, mmu-miR-433-3p, mmu-miR-434-3p, mmu-miR-455-3p, mmu-miR-465a-5p, mmu-miR-465b-5p, mmu-miR-465c-5p, mmu-miR-466a-3p, mmu-miR-466b-3p, mmu-miR-466c-3p, mmu-miR-466d-3p, mmu-miR-466d-5p, mmu-miR-466e-3p, mmu-miR-466f,
mmu-miR-466f-3p, mmu-miR-466f-5p, mmu-miR-466h-5p, mmu-miR-466i-3p, mmu-miR-466i-5p, mmu-miR-466j, mmu-miR-466k, mmu-miR-466l-3p, mmu-miR-466l-5p, mmu-miR-466m-3p, mmu-miR-466m-5p, mmu-miR-466n-3p, mmu-miR-466n-5p, mmu-miR-466o-3p, mmu-miR-466p-3p, mmu-miR-467e-5p, mmu-miR-467f, mmu-miR-467g, mmu-miR-467h, mmu-miR-489-3p, mmu-miR-494-3p, mmu-miR-495-3p, mmu-miR-499-5p, mmu-miR-511-3p, mmu-miR-5123,
mmu-miR-5125, mmu-miR-5127, mmu-miR-5129-5p, mmu-miR-5135, mmu-miR-541-5p, mmu-miR-546, mmu-miR-582-5p, mmu-miR-665-3p, mmu-miR-669b-5p, mmu-miR-669c-5p, mmu-miR-669e-5p, mmu-miR-669f-3p, mmu-miR-669m-3p, mmu-miR-669m-5p, mmu-miR-669n, mmu-miR-677-5p, mmu-miR-680, mmu-miR-690, mmu-miR-692, mmu-miR-693-3p, mmu-miR-694, mmu-miR-706, mmu-miR-709, mmu-miR-714, mmu-miR-759,
mmu-miR-7b-5p, mmu-miR-804, mmu-miR-876-5p, mmu-miR-877-5p, mmu-miR-9-5p, mmu-miR-96-5p

microRNA set: I-kappaB kinase/NF-kappaB signaling (GO:0007249)
